Gene group: M24b metalloexopeptidases (M24BP)
Species: Drosophila melanogaster
Database: FlyBase gene groups
Identifier: FBgg0001533
Parent terms: subgroup of M24 metalloexopeptidases (M24P)

Members (3):
- CG9581 (uncharacterized protein)
- ApepP (Aminopeptidase P)
- Dip-C (Dipeptidase C)
